chloride channel inhibitor activity
Homo sapiens, Harmonizome dataset GO Molecular Function Annotations 2023

Stops, prevents, or reduces the activity of a chloride channel. (Gene Ontology, GO_0019869)

Link: http://amigo.geneontology.org/amigo/term/GO:0019869
Set type: molecular function
Association: gene-molecular function associations from curated gene annotations
Measurement: association by literature curation

Genes (9):
- CFTR (CF transmembrane conductance regulator)
- STX1A (syntaxin 1A)
- STX7 (syntaxin 7)
- STX8 (syntaxin 8)
- VAMP8 (vesicle associated membrane protein 8)
- VTI1B (vesicle transport through interaction with t-SNAREs 1B)
- WNK1 (WNK lysine deficient protein kinase 1)
- WNK3 (WNK lysine deficient protein kinase 3)
- WNK4 (WNK lysine deficient protein kinase 4)
